Compound: cilostazol
Species: Homo sapiens
Database: DSigDB
Evidence: approved drug, ChEMBL activity

Targets (7):
- CYP2C19 (cytochrome P450 family 2 subfamily C member 19)
- CYP2D6 (cytochrome P450 family 2 subfamily D member 6 (gene/pseudogene))
- TSHR (thyroid stimulating hormone receptor): Potency 25118.9 nM
- CYP3A4 (cytochrome P450 family 3 subfamily A member 4): Potency 12589.3 nM; AC50 12589.2 nM
- CYP2C9 (cytochrome P450 family 2 subfamily C member 9)
- CYP1A2 (cytochrome P450 family 1 subfamily A member 2)
- ALDH1A1 (aldehyde dehydrogenase 1 family member A1): Potency 25118.9 nM
